polycystic kidney disease 6
Drosophila melanogaster, Alliance of Genome Resources disease annotations

An autosomal dominant polycystic kidney disease characterized by the development of multiple small renal cysts and progression to renal insufficiency or end-stage renal disease (ESRD) most often after the sixth decade that has material basis in heterozygous mutation in the DNAJB11 gene on chromosome 3q27.

Identifier: DOID:0060951
Synonyms: DNAJB11-RELATED CONDITION; PKD6; Polycystic Kidney Disease 6 with or without Polycystic Liver Disease
Parent terms: is a autosomal dominant polycystic kidney disease
Evidence codes: IEA electronic annotation

Associated genes (1):
- shv (shriveled): implicated via orthology, IEA based on DNAJB11 (Hsa)
